Pleomorphic Xanthoastrocytoma
Homo sapiens, Enrichr library DisGeNET

Set type: genes associated with a disease
Resource: https://www.disgenet.org

Genes (15):
- CDKN2B (cyclin dependent kinase inhibitor 2B)
- CXCL8 (C-X-C motif chemokine ligand 8)
- TBX1 (T-box transcription factor 1)
- EGFR (epidermal growth factor receptor)
- ATRX (ATRX chromatin remodeler)
- TENM1 (teneurin transmembrane protein 1)
- CDKN2A (cyclin dependent kinase inhibitor 2A)
- IDH1 (isocitrate dehydrogenase (NADP(+)) 1)
- TENM3 (teneurin transmembrane protein 3)
- GFAP (glial fibrillary acidic protein)
- CD34 (CD34 molecule)
- TSC1 (TSC complex subunit 1)
- BRAF (B-Raf proto-oncogene, serine/threonine kinase)
- TP53 (tumor protein p53)
- MGMT (O-6-methylguanine-DNA methyltransferase)
